# enhanced behavioral response to addictive substance

Organism: Mus musculus (genes given as human orthologs)
Source: Harmonizome dataset MPO Gene-Phenotype Associations
Set type: phenotype
Association: gene-phenotype associations from phenotyping studies of knockout mice
Measurement: association by various assays depending on phenotype

increased sensitivity to an addictive substance capable of inducing the appearance of behavioral response, such as induced hyperactivity or stereotypic behavior, or decreased dosage threshold for the appearance of the behavioral response (Mammalian Phenotype Ontology, MP_0009749)

Genes (39):
ADGRL3, IL6, DRD3, HOMER1, SLC6A1, DLG4, NOS1, TAAR1, HOMER2, PPP1R9B, FYN, PRKAR2B, CHRNA4, PER2, CALCB, SLC17A8, ATP1A1, OPRM1, PPP1R14C, HTR6, GNAZ, PRKCG, NACC1, GRK6, NR4A2,
POMC, CLOCK, LMO4, ALDH2, CYFIP2, CCKBR, CACNA1B, UNC79, SLC18A2, ATP1A3, PPP1R1B, PPP1R9A, SLC6A2, DRD4

Link: http://www.informatics.jax.org/searches/Phat.cgi?id=MP:0009749
